# signaling receptor activity

Organism: Sus scrofa
Source: Gene Ontology annotations
Aspect: molecular function
Further genes annotated only to more specific terms: 2151
Evidence codes: IBA biological aspect of ancestor; IEA electronic annotation; ISS sequence or structural similarity

Receiving a signal and transmitting it in the cell to initiate a change in cell activity. A signal is a physical entity or change in state that is used to transfer information in order to trigger a response.

Genes annotated directly (1):
- TSHR (thyroid stimulating hormone receptor): enables, IEA; ISS

Genes annotated directly: enables, IBA (70):
- A0A4X1SGZ6
- A0A5G2QMF6
- ADIPOR1 (adiponectin receptor 1)
- CD2 (CD2 molecule)
- CD84 (CD84 molecule)
- CHAD (chondroadherin)
- CHADL (chondroadherin like)
- CPN2 (carboxypeptidase N subunit 2)
- CYSLTR1 (cysteinyl leukotriene receptor 1)
- CYSLTR2 (cysteinyl leukotriene receptor 2)
- DCBLD1 (discoidin, CUB and LCCL domain containing 1)
- DCBLD2 (discoidin, CUB and LCCL domain containing 2)
- EDIL3 (EGF like repeats and discoidin domains 3)
- ELFN1 (extracellular leucine rich repeat and fibronectin type III domain containing 1)
- ELFN2 (extracellular leucine rich repeat and fibronectin type III domain containing 2)
- F1SE78
- F8 (coagulation factor VIII)
- ITGA1 (integrin subunit alpha 1)
- ITGA10 (integrin subunit alpha 10)
- ITGA11 (integrin subunit alpha 11)
- ITGA2 (integrin subunit alpha 2)
- ITGA2B (integrin subunit alpha 2b)
- ITGA3 (integrin subunit alpha 3)
- ITGA7 (integrin subunit alpha 7)
- ITGA8 (integrin subunit alpha 8)
- ITGAD (integrin subunit alpha D)
- ITGAE (integrin subunit alpha E)
- ITGAL (integrin subunit alpha L)
- ITGAV (integrin subunit alpha V)
- KLRB1 (killer cell lectin like receptor B1)
- LINGO1 (leucine rich repeat and Ig domain containing 1)
- LINGO3 (leucine rich repeat and Ig domain containing 3)
- LINGO4 (leucine rich repeat and Ig domain containing 4)
- LOC100156074 (T-lymphocyte surface antigen Ly-9)
- LOC100525572 (SLAM family member 9)
- LOC102161780 (SLAM family member 9)
- LOC110260316 (CD48 antigen)
- LOC110260994 (cell adhesion molecule CEACAM21-like)
- LRIG1 (leucine rich repeats and immunoglobulin like domains 1)
- LRIG2 (leucine rich repeats and immunoglobulin like domains 2)
- LRIG3 (leucine rich repeats and immunoglobulin like domains 3)
- LRRC15 (leucine rich repeat containing 15)
- LRRC17 (leucine rich repeat containing 17)
- LRRC24 (leucine rich repeat containing 24)
- LRRC3B (leucine rich repeat containing 3B)
- LRRN1 (leucine rich repeat neuronal 1)
- LRRN2 (leucine rich repeat neuronal 2)
- LRRN3 (leucine rich repeat neuronal 3)
- LRRTM1 (leucine rich repeat transmembrane neuronal 1)
- LRRTM2 (leucine rich repeat transmembrane neuronal 2)
- LY49 (killer cell lectin-like receptor subfamily A, member 1)
- LY9 (lymphocyte antigen 9)
- NCR2 (natural cytotoxicity triggering receptor 2)
- NLGN3 (neuroligin 3)
- NYX (nyctalopin)
- PAQR5 (progestin and adipoQ receptor family member 5)
- PAQR9 (progestin and adipoQ receptor family member 9)
- RTBDN (retbindin)
- SLAMF6 (SLAM family member 6)
- SLAMF7 (SLAM family member 7)
- SLAMF8 (SLAM family member 8)
- SLAMF9 (SLAM family member 9)
- TLR1 (toll like receptor 1)
- TLR10 (toll like receptor 10)
- TLR2 (toll like receptor 2)
- TLR3 (toll like receptor 3)
- TLR5 (toll like receptor 5)
- TLR6 (toll like receptor 6)
- TREML2 (triggering receptor expressed on myeloid cells like 2)
- VASN (vasorin)

Genes annotated directly: enables, IEA (219):
A0A286ZJM3, A0A286ZQG1, A0A286ZXG0, A0A286ZYL6, A0A287A6S4, A0A287AMQ5, A0A287ASD2, A0A287ASE7, A0A287ASI6, A0A287AWD0, A0A287AX08, A0A287AY67, A0A287BC29, A0A287BEA6, A0A287BH94, A0A287BKM0, A0A287BLL3, A0A287BQP6, A0A5G2Q6Z5, A0A5G2QEC2, A0A5G2QH50, A0A5G2QL22, A0A5G2QMS7, A0A5G2QQ50, A0A5G2QRZ0,
A0A5G2QW81, A0A5G2R6C2, A0A5G2R9F9, A0A5G2RF06, A0A5G2RJC3, A0A8D0PS95, A0A8D0PTM3, A0A8W4F6S5, A0A8W4F978, A0A8W4F9D7, A0A8W4FAJ0, A0A8W4FAY5, A0A8W4FB32, A0A8W4FB77, A0A8W4FCL7, A0A8W4FCP1, A0A8W4FEH0, A0A8W4FEQ0, A0A8W4FES2, A0A8W4FGL9, A0A8W4FH19, A0A8W4FJS0, A0A8W4FM52, A0A8W4FMS2, A0A8W4FMT8,
A0A8W4FMV0, A0A8W4FN61, AGER, AMFR, AMHR2, ANTXR1, ANTXR2, ANTXRL, ATP6AP2, ATRN, AVPR2, CD200R1, CD226, CD40, CD44, CD7, CD93, CHRM3, EDAR, EPHB2, ERBB3, F1RHN9, F1RHQ5, F1RHR1, F1RHR2,
F1RHS9, F1RIH4, F1RIK6, F1RIL2, F1RIM6, F1RJA0, F1RMK1, F1SLL7, FSHR, GFRA2, GFRA4, GFRAL, GRIA1, GRIA2, GRIA3, GRIA4, GRID1, GRID2, GRIK1, GRIK2, GRIK3, GRIK4, GRIK5, GRIN1, GRIN2A,
GRIN2B, GRIN2C, GRIN2D, GRIN3A, GRIN3B, I3L8A5, I3LAA8, ICOS, IGF2R, IGSF8, IL10RB, ITGB1, JMJD6, LEPR, LOC100511247, LOC100511363, LOC100512888, LOC100513718, LOC100515649, LOC100516336, LOC100517451, LOC100518500, LOC100518850, LOC100520442, LOC100520543,
LOC100521356, LOC100523079, LOC100523660, LOC100523835, LOC100523890, LOC100524604, LOC100624207, LOC100626190, LOC100626271, LOC100737744, LOC102168060, LOC106508080, LOC110255251, LOC110257099, LOC110257108, LOC110257339, LOC110258216, LOC110258217, LOC110258501, LOC110258515, LOC110258521, LOC110258546, LOC110258575, LOC110258959, LOC110258978,
LOC110259022, LOC110259026, LOC110259039, LOC110259175, LOC110259623, LOC110259626, LOC110259627, LOC110259632, LOC110259644, LOC110259650, LOC110259676, LOC110259694, LOC110259704, LOC110259755, LOC110259901, LYVE1, ME3, NLRP6, NOTCH1, NOTCH2, NOTCH3, NOTCH4, OGFR, OGFRL1, OR51A7,
OR51B5, OR51C1, OR51E1, OR51E2, OR51F1, OR51F2, OR51G1, OR51G2, OR51I1, OR51L1, OR51M1, OR51Q1, OR51S1, OR51T1, OR51V1, OR56A1, OR56B1, P2RX7, PDCD1, PEAR1, PLXNA4, PLXNB2, PPARA, PPARD, PROCR,
PRTG, ROBO4, ROR1, RTN4RL2, SELP, SEMA4D, SQSTM1, STRA6, TEK, TEX264, TGFBR2, THBD, TIGIT, TLR4, TNFRSF13C, TNFRSF17, TNFRSF19, TNFRSF1A, TREM2

Genes annotated directly: enables, IBA; IEA (9):
- AMOT (angiomotin)
- CD244 (CD244 molecule)
- ITGA5 (integrin subunit alpha 5)
- IZUMO1R (IZUMO1 receptor, JUNO)
- KLRK1 (killer cell lectin like receptor K1)
- LRRC19 (leucine rich repeat containing 19)
- SIGMAR1 (sigma non-opioid intracellular receptor 1)
- SUCNR1 (succinate receptor 1)
- TNFRSF13B (TNF receptor superfamily member 13B)

Genes annotated directly: enables, IEA; IBA (6):
CD200R1L CDC25C GFRA1 PVRIG SLAMF1 TNFRSF9

Identifier: GO:0038023
Synonyms: receptor activity involved in signal transduction; signalling receptor activity
Parent terms: is a molecular transducer activity
Child terms with annotated genes: peptide receptor activity (109); nuclear receptor activity (57); transmembrane signaling receptor activity (2244); cell adhesion receptor activity (6); neurotrophin receptor activity (3); photoreceptor activity (5); coreceptor activity (41); protein-hormone receptor activity (20); urokinase plasminogen activator receptor activity (1); neurotransmitter receptor activity (87); pattern recognition receptor activity (29); corticotropin-releasing hormone receptor activity (1); 4-hydroxybutyrate receptor activity (1); thrombospondin receptor activity (3); immune receptor activity (130)
